Gene set: Sickle Cell Anemia_Endothelial cell_GSE9877
Species: Homo sapiens
Database: Harmonizome dataset GEO Signatures of Differentially Expressed Genes for Diseases
Study: GSE9877
Link: http://www.ncbi.nlm.nih.gov/geo/query/acc.cgi?acc=GSE9877
Set type: disease perturbation
Association: gene-disease associations by differential expression of gene following disease perturbation
Measurement: gene expression by microarray

Increased expression (300):
GRM8, ZCCHC4, CDS1, PIK3R4, TAF6L, FCAR, SNX1, TADA2A, ZNF614, NAA16, KIF24, NRF1, HUWE1, EPHA3, SLC22A3, UBR4, PRDM9, FUT9, PLCH1, SNTG1, HPS4, LRRC19, NF1, ADH1B, TRMO,
SPOCK3, CLTC, SGCD, TRGV5, CAPZA1, PWWP2A, ADRA1A, RECQL5, GPR107, RO60, PVT1, H2AC18, SHISA6, PHF24, NECTIN1, INHBE, CRKL, FGFR2, MYB, EFCAB11, ATP1A2, GPR85, MED14, ROCK1, XYLB,
GAD1, EEF1G, TBCA, IGKV4-1, THRA, GH1, ZNF79, GABRA2, SLC3A1, ENOX2, SEPTIN4, AAMP, ID4, LILRA2, RGS12, CDH8, SLC15A1, NOX1, PTGER3, CLCA2, GTPBP1, RBM12B, ARK2N, CRHR2, TOX4,
GLP1R, OPN5, PATJ, BCL9, CACNA1G, CWC25, FGF20, MAP2K5, FBXO42, RFX5, INVS, TOX3, MAG, FBXO31, ZNF212, MBTPS1, DMC1, HPGD, LMAN2, PAQR5, IVD, TNKS, RGS1, ELL, FAM149A,
OVOL2, PSMB1, ZNF174, SH2D3A, TRERF1, TRIP11, MCM3AP, RAB5A, KLHL23, GRIK1, CCL17, PRDM2, HEATR6, MUC7, NUP188, VEZT, KRI1, NPAT, ZKSCAN5, SBSPON, ANKRD40, ACOX1, DELEC1, NR0B1, DOP1B,
ALDH3B2, ADAM3B, BAIAP2L2, ANKMY1, BAZ2A, NAV1, ALDOB, KIAA1614, SLC39A9, ATP9B, TRIM15, ANKRD17, TTC22, JRK, MOCS3, NCALD, ZNF710, NUP210, SMG6, OGFOD2, AP3S2, SLC7A5P2, NCOR1, CYP2C8, DCAKD,
GRM5, ZBTB17, ESS2, NGDN, ZNF639, RAD17, MIA, SLC4A10, CREBZF, DLG3, MOG, ASTN1, MDM4, ANKRD36BP2, ITGB1, GNAS, C7orf33, BRD9, NR2C1, SKI, SYMPK, RPL35A, INTS15, ZNF492, SIK3,
SETD2, THPO, BCAP29, WHRN, NRG2, HCG4B, DCAF15, ZNF407, FAM114A2, ZNF440, THOC5, TF, RAB11FIP3, SAMD14, XPNPEP3, MYT1, RPLP1, APOA2, ST20, SLC22A7, LPAR4, YME1L1, ASTN2, IFT122, ADAM3A,
TBL1Y, CSNK2B, ADAMTS7, TRPC3, PDCD1, MSMB, SGSM3, IST1, ZNF234, GUCA1A, MAPK8IP2, ATXN7L1, GPATCH8, UBE2D2, ADAMTSL2, AQP4, DHX34, AKR7A3, ARHGAP1, UBE3A, CFTR, PIWIL1, WIPF2, CDK10, CADM4,
SHOX2, GREB1, STXBP3, OR2F1, BTRC, PPIA, GOSR1, VPS33A, SENP5, POLR2A, TGM4, TRAF3IP3, RREB1, KLHL11, DGCR6, ZNF134, DNASE2B, GRIK2, IRF4, KDM2A, SLC9A2, SNX3, LPCAT3, CHP1, NCAM1,
COL4A3, C10orf95, ACOXL, FGB, THNSL1, GABRA4, RNF8, CNOT4, SETD4, PCYT1B, CSDE1, MFAP3, BAIAP3, PAK5, SOX5, FLJ11292, ZNF764, PPIL2, BRF2, GPLD1, CASP2, FABP3, SATB2, CD28, ATXN3,
PCDHGB6, SIAH1, TRAF3IP2, FLJ11710, RUNDC3A, CD72, PLAAT2, RBBP9, AMELX, ZNF35, AGBL3, RETREG1, GATA4, BRAP, MECP2, PTK6, TMCC2, POLG, AP3S1, ERP44, KRT81, FBXO22, PCNX1, CCDC14, AGK

Decreased expression (300):
TASOR2 RPL23AP22 KHK MRNIP LYZL6 KCNA1 TMEM143 LDB1 POU3F3 SLIT1 FAM66D AQP5 STAP1 COL19A1 CXXC4 FCHO1 DEFB4A CTRB1 ZIC4 RPS11P1 FGF4 CTSW OR10J1 CFAP70 VMA21
ACAP2 NPC1L1 INA AGAP4 KCNE1 GCNT4 SLC17A9 MGC2889 LARP1 FGF1 CORO2A RDH8 SLC6A7 KCNE2 INE1 KCNN1 GAPDHS DRP2 NDUFV3 MYO9A CDH12 FGF7 LBX1 CLK2 IL18BP
FRMPD1 SCGN FEZ2 CHRND HOXC13 TAS2R1 GPR45 TOP1 SLC16A7 WNT1 FRMD1 NHERF1 PENK ALG11 HOXB1 CCNT1 CHD4 TNFRSF17 EPN3 DLG4 ANKRD11 CRYAA H1-3 ADAM7 ARFGAP2
CD3G TPH2 DRD4 TMEM223 AFG3L2 PADI1 NPHP1 ARL15 ASH1L RNF39 GTF2A1 ACSM1 MLN PARP6 MOSPD2 HS3ST2 ERCC1 ALPP OAF GNMT CLDN6 KCNQ1DN DGCR11 CBY2 GK2
AMOT MADCAM1 OR12D2 VNN2 SDHC IGLV6-57 ARHGAP32 SPACA1 NFAT5 ZNHIT2 AQP8 HBZ CCL22 H4C4 SDK2 NCAN CD8A NFIC UCP1 PIGR TM4SF20 TENT4B HOXB2 CYP4F11 IRS4
GRIP2 RIPK4 AKAP3 GPR3 FXYD1 USP29 TRIM58 GPR173 PRDM16 RAB26 GPR75 IFT56 CCL21 BTBD9 RAB36 SLC5A5 PPBP CLCA1 CD177 TRHDE HAVCR1 ADAMTS8 TTTY2 APOA1 IFNA10
CBX8 DNAJB12 NCF2 KLHL25 PSG7 KIR2DS3 DHX58 ODAM MYCNOS CYP2C18 EPHB3 GAGE12I MAP3K10 GPRC5D GJB5 LY6D ADIPOQ LSP1 MYBPC3 SPIN1 TCP10L MYO15A FGF16 MOXD1 MAGEA6
H2AB2 PPP1R10 HCN4 SPINK2 PLA2G2D DLX6 AGRP TAS2R7 TASL DSG3 YWHAH-AS1 DDO CREB3L1 LGALS4 RIPOR2 INPPL1 CORO2B RBP3 CA5A ZNF654 SLC19A4P TRBC1 HLA-DQB2 MUC16 CBL
HOXC11 LIME1 TMPRSS5 FCGR1BP SYTL2 ZNF141 FOXN3-AS2 CHRM4 ZNF132 RFX7 SCRIB IL17B GNRH2 OBP2A HSD17B14 CDSN FOXJ1 RPAP2 SLC25A36 RORC ACTL7A CDHR5 TM4SF4 CCR4 GABRQ
KCNK2 GPC2 KIR2DS1 MXRA8 RASGRP1 PSG4 NAB2 SYCP1 S100A13 LENEP PSG1 CNR2 VPREB1 REEP2 H2BC21 DPP4 HSPA1B HOXD3 TULP2 SLC13A2 LORICRIN GBA3 RNF122 WNT2 RAP2A
NMRK2 APBB1IP CAV3 LOC441204 GPR12 SLC1A5 CTF1 CEACAM4 DLGAP2 KIF5A ACKR5 IGF2 PHC2 ANKLE2 TWSG1 MYT1L IPCEF1 CER1 LECT2 ASTE1 CACFD1 SLC24A2 TRMT44 LTA ADGRB2
NOC4L PSG6 NEFM NOTCH3 OR7E14P NTF3 CYB5R2 LEFTY2 GABBR2 YJU2B MXRA5 PART1 RGS16 IL1RAPL2 HCFC1R1 ITGAX GDPD3 IGHG3 ARSF PTPN3 ADRA2C CYP27B1 MYL7 CD19 H4C3
